# RP3-413H6.2

Organism: Homo sapiens
Source: miEAA, NPInter mature

microRNAs (1):
- hsa-miR-106a-3p
